Organism: Mus musculus
Source: PathWhiz, Enrichment Map gene sets
Note: members projected from human orthologs

Genes (44):
Dlst, Ldha, Pgd, Fh1, Aco2, Idh3g, Sdhb, Aldob, Cs, Glud1, Sdha, Idh3a, Sdhc, Gls2, Pgls, Mdh1, Mpc1, Sdhd, Taldo1, Pgk1, Dlat, Suclg2, Gpi1, Pdha1, Pklr,
Suclg1, Dld, Pdhb, Rpia, Idh1, Idh3b, Pgam2, Pcx, Pkm, Tkt, Slc2a2, Pfkl, Aco1, Slc1a5, G6pdx, Eno1b, Dhtkd1, Slc16a1, Hk2

Pathway: Warburg Effect
Identifier: PW000630
